Macrophage, Fetal liver
Mus musculus, CellMarker 2.0

Cell Ontology: CL:0000235
Papers: Comparative analysis of cell lineage differentiation during hepatogenesis in humans and mice at the single-cell transcriptome level. Cell research 2020 (PMID 32690901)
Tissue: Fetal liver
Condition: normal

Marker genes (3):
- Ccr2 (C-C motif chemokine receptor 2): experiment (PMID 32690901)
- Ly6c1 (lymphocyte antigen 6 family member C1): experiment (PMID 32690901)
- S100a8 (S100 calcium binding protein A8 (calgranulin A)): experiment (PMID 32690901)
